Organism: Homo sapiens
Source: Harmonizome dataset Allen Brain Atlas Prenatal Human Brain Tissue Gene Expression Profiles
Set type: tissue
Association: gene-tissue associations by differential expression of gene across tissues
Measurement: gene expression by microarray

High expression (1314):
CHD8, MAU2, ARHGAP21, KAT6A, ITGB3, SRRM2, NCAM1-AS1, MCM3AP-AS1, WBP11, VANGL2, GATAD2B, CDH4, CBX1, ZNF462, CENPT, LOC392264, ANKRD11, GIGYF2, FKBP15, EIF4G3, ARID1A, RAB12, PREX1, SMG6, KMT2A,
TMEM185A, PTGDR2, ZNF417, LSM12, INSR, CABIN1, HDGFL2, NCOR2, SPEN, KHSRP, THRAP3, HNRNPUL1, SLC22A23, ZNF500, KDM5B, AHDC1, RC3H1, CRTC3, SERINC5, YLPM1, MCUR1, MGAT1, SETD1B, SFSWAP, CORO2B,
ZNF598, GPATCH8, TOX4, STK10, NAV1, PRDM2, UPF1, SUPT6H, NSFP1, KDM4B, ECM1, BRD3, PRSS12, VTI1A, YY1AP1, MTRFR, OR12D3, ZNF318, CBL, RAD23B, SLC30A4, EP400, MPHOSPH8, BAZ2A, EP300,
LRP6, ZC3H4, PHF2, FAF2, POM121B, KIF26B, CELSR2, PRRC2B, UBN1, CCDC57, ITPR3, SRARP, TIE1, MAP3K3, DLGAP4, TTC28, KIDINS220, ZKSCAN1, DCHS1, WDR20, ZNF398, SMC1A, BRD4, PLXNA2, FERMT3,
SLC45A1, RSPRY1, MNT, ADRA2A, TENM4, PRDM8, PLEKHG6, SORL1, PHRF1, USP42, GUSBP11, CKAP4, RAD54L2, RPS15, ANP32A-IT1, ERC2-IT1, TAF3, NSD1, ROBO4, LOC202181, NOC2L, ARID1B, FOXO3, HDAC7, DDX17,
KANSL1, MAVS, SEC31A, NIPBL, ESYT2, PTPN23, KDM6B, ERVW-1, DCP1A, RBM33, ZNF8, ANKK1, IGDCC3, KMT2E, ATXN2L, KDM4A, GBF1, CD151, APC2, ADCY4, ZNF445, ALMS1P1, FASN, RPL10, HPX,
ADAMTS7, FRMD4A, ASTN1, RHOB, FLRT1, TCF25, DKC1, MGC27345, LOC100131471, ZBED3, BRD10, GPRASP2, SCRT1, HNRNPU, MYLK2, MAS1, PHF12, MAP4K2, LOC100190986, NFIX, GPRC5C, TBC1D22A-AS1, KCNH2, KRT17P5, FBXW10B,
CUX2, PRAC1, MEGF6, ACTN4, KAT6B, SEC63, PHACTR4, SH2D3C, NFAT5, CCL17, SEPTIN11, PDILT, TSC1, PHKA2, ALPK3, CCNT1, VAC14, CALR, FAM228A, TNRC6A, MED15, DSCAM, ADAM6, SLC39A7, JARID2,
ZNF689, PECAM1, JPH2, FAM133B, NCKIPSD, FAT3, KRTAP4-2, CICP26, CCDC88C, SLC44A5, TLK2, FLJ13224, PCDH12, LATS1, PRPF8, ARID5A, WDR7, RBFOX1, SYCP2L, PDPR, FAM168B, TMEM213, BAHCC1, USP7, AFAP1L1,
PCDHB12, LOC100288367, SLC2A1, RPS28, PMS2, SLC38A5, NYNRIN, PSG11, SCNN1D, FIZ1, RDH16, RGPD4, SPTAN1, EYA3, TCF7L1, TTLL7, COL20A1, LRRC37A16P, ESAM, NBPF10, AKIRIN2, KDM8, ASH1L, EXOSC10, SRCAP,
LIF, PDCL2, ZRSR2, AFP, RPTOR, CCDC125, APLN, SF1, NBPF8, SECISBP2, POU3F3, FNBP4, MACF1, ZNF433, CHAD, CAMSAP1, STX2, HM13, BPTF, LGALS9C, BEND3, VWF, STH, MCM3AP, PHACTR1,
DEFB114, PPRC1, ZNF587, EMSY, NPIPB15, PAFAH1B1, LINC01587, BCAR1, ZNF652, FLT1, DENND1A, USP4, INPP5D, MFSD2B, PANX2, DCAF16, ANGPTL4, ZNF841, ZNF763, CD226, BCAR4, ZNF573, PFKFB3, TTYH3, CLN8,
LZIC, RPS9, AFDN, GTPBP1, CC2D1A, GPR17, SHB, ZNF268, COL4A1, POU3F2, VPS18, JMJD1C, ZNF646, PRDM1, CNOT3, ADGRF5P2, GBP4, RPS6KA5, CMIP, NCAN, PLA2G4A, RNF182, COLQ, ITGAM, HSFX1,
HNRNPM, RNF216, SNTG2, TMIGD1, ZNF775, MAP4K5, ADGB, CDK11B, ADGRF5, PRG2, NT5C2, FOXN3, LOC100128108, ZSWIM4, LRRC8E, ZNF395, HUNK, MAP1S, CNTN2, MFSD2A, RBM10, NOS1AP, WNK1, SUPT5H, GYS1,
KRI1, FOXD3, FAM193A, IPO13, AURKC, OSBPL5, UNC5D, EDN1, LINC00670, SKOR1, MEX3A, PER2, UBE2Q2P1, TMPRSS11F, COG3, CLTCL1, BIRC6, PXN, PUM1, BCAS1, SLC5A3, USB1, SMA4, LOC150776, TMOD3,
CUX1, LDHAL6A, SORBS3, LOC645937, FAM225B, LRRC7, TAS2R9, C9orf85, NBPF3, RPL37, MMP28, ENAH, NOL8, TOGARAM1, PLCL1, CREBBP, TESPA1, DNAJC28, FGR, FTH1P20, CD200R1, OR10W1, EPB41L4A, ZC3H7B, SNAPC4,
PLA2G6, WBP11P1, C3P1, SATB2, CBFA2T2, TUT4, CBLL1, MYRFL, DOCK2, GUSBP2, HNRNPL, DNAI2, SLC43A1, SRRM4, RBBP6, GARIN2, KPNB1, ALMS1, AKR1C6P, CDK11A, C2CD5, ATXN7, ODAM, ADNP, MIAT,
PTPA, TM9SF4, NOM1, TNPO2, SENP1, BCL11A, POM121L9P, RAI2, CCNK, UBTF, SPATA31H1, TAS2R50, HRCT1, GOLGA2P3Y, NCAM1, SND1-IT1, FAM106A, ANKRD50, KDM2B, HCAR1, PFN1P2, TARP, PPARD, ADA, MARCHF6,
MORC2, AFM, FAM186B, SCLT1, DUBR, MARK4, DROSHA, FAM124B, SF3B3, RPL37A, JUP, CA1, SESN3, BCL6B, IL3RA, TAS2R46, TAS2R4, RBP2, NBPF11, PIK3AP1, NAV2, MS4A8, RBM42, GNAO1, IL32,
XYLT1, RGL1, LOC90784, IPO5P1, GABPB2, SDR16C6P, LOC646670, UBA52, RAD23A, RNPS1, RNFT2, TTC16, TTLL12, AUTS2, STAC2, LINC00917, GPX5, PPM1L, NUMB, NAIP, TECPR1, ZNF234, MAST2, OR10J5, ERG,
ANKS3, CTBP2, GBP7, CEP85L, HSPA12B, OS9, EHD2, FLVCR2, ADORA2A, OR5K3, TPT1-AS1, POU6F1, RPS4X, CAVIN3, GGT5, KDM5A, PRR15L, ZNF609, WFIKKN1, KCNJ8, WDR59, TNRC18, HAPLN4, PMEPA1, RAB17,
CSF2RA, CELF1, SETX, EMC3-AS1, DPEP2, TNS2, ARID3A, EML4, PFDN1, PKD1, KLF10, KLF17, CD19, XPA, TUBA1B, SDAD1, CDHR1, TBX2, B4GALNT2, ELAPOR1, EPSTI1, TRRAP, QSOX2, VCX3A, CSPG4,
ZNF629, SCARB1, TCIRG1, PDCD11, GLIS3-AS1, KMT5A, GOLGA8J, CPB1, ZSCAN21, RPL32, FCAR, RPL36A, TAGLN, MTMR4, TNIP1, SMG1P1, DCAF5, TRMT10B, ADM, C1QB, SLC38A7, PLXNA4, TRIM63, KRABD5, IL37,
PPP2R5E, LYL1, DLG4, ASAP1-IT1, A2M, DUSP6, RPL31P11, PLVAP, CARD6, ZNF580, C1orf162, USP9X, DDX4, FOLR2, EGFL7, TLNRD1, PARVG, NAA35, PTPRS, GUSBP3, SPIRE1, TRIO, TAOK1, CAVIN1, RBPMS,
BOD1L1, PROSER1, SCIMP, OR9Q1, FN1, CYP7A1, NOP58, MGC27382, ANGPT2, ZNF292, BDP1, HUWE1, GMEB1, SEMA3C, SHC3, HSF1, NLGN2, CD70, HNRNPUL2, SACK1A, FNBP1, PRKDC, THSD7A, IGSF9B, GIMAP1,
GUCA2B, HIPK1, ACTA2, ANKRD36BP2, ALX3, ANKRD12, LSP1, RIOK1, TMEM259, POLH, GOLGA6L5P, RBM28, MYO1F, TYW1B, SH3PXD2B, EPHB1, GNL3L, SPMAP2, PLGLB2, VHRT, RNF150, AKAP13, KCNE3, NKTR, DIS3L2,
ICAM2, ENG, ERO1B, KIF13B, POMZP3, CDH3, GRAP, PAPOLG, RSF1, GOLGA8IP, PNN, GCNA, ZNF575, UPF3B, USHBP1, UBR5, OR4C16, HLA-F-AS1, HNF4A, ABRAXAS2, PI4K2A, ABCG2, COL6A1, STAG3L2, LINC02145,
GRIN3B, MEGF8, COXFA4L2, TBC1D10B, ITGAX, ZBTB39, FAM107B, GPR107, GGTLC1, MYO1D, PXDN, GGT2P, SPECC1L, PNISR, FHIP2B, MIRLET7BHG, ZNF782, APP, ACACB, COL9A3, MIR4435-2HG, WIZ, LINC02912, ABI3, ECSCR,
PEDS1-UBE2V1, GON4L, SNX29P2, CCSER1, CXCR5, KIF7, ZNF467, PCDHB16, RAPH1, ALX4, C19orf18, RPL23A, FGF18, PPIL2, TTC3, MS4A7, SPATA31D1, SELENON, RIOX1, CCSER2, CLUHP3, RPL19, ZNF407, TNIK, C1QA,
UTP20, FKRP, CLEC2A, SRRM3, MESTIT1, FAM90A12, OTUD4, APBB1IP, AHCTF1, OR52K2, NUAK1, USP32P1, ZC3H6, LOC729915, GNA15, CLDN5, ICA1L, SETD2, CAMK1D, EGFL8, CEP128, GCNT1, TACC2, SLCO2B1, ARHGDIB,
PRRC2A, CASKIN1, NPIPB4, CDH5, LRP5, PFN1, YTHDF1, CES3, IRF2BPL, ZNF574, SLAMF7, TCOF1, GALNT15, DAXX, MS4A15, UBE4A, STRA6, PRKCZ, CCDC136, ZBED4, DIAPH1, HERC2P4, MTA2, TBX1, CTRL,
SAMD4B, FXYD5, GGT6, UBR2, ARHGEF11, ADAMTS14, ACAN, CMKLR1, TADA2A, ARHGAP25, CHERP, AZGP1, GTF2I, PLA2G2D, FLI1, LOC286359, CBFA2T3, DBN1, PDE9A, BIN2, RPL36, UNC5B, RPS16, CCRL2, MAPK8,
WIPF3, PLEKHG2, FZD4, SMG7, CDA, RESF1, KIFC2, PALMD, C11orf86, ZNF440, TRIM15, GLB1L3, DSCAML1, TRIR, NACAD, ZBTB33, TFEB, EPS8, RFX1, KLF3-AS1, LCN2, STARD7, NFYA, CLIP1, GFOD3P,
DPY19L1P1, MR1, BCL2L15, WDFY4, CHGA, ZNF3, YTHDF2, LOC441124, ADCY1, NFYC-AS1, ZNF768, RASGRP3, MYL4, PCDHGB7, TMC8, GHRL, FTSJ3, PRR12, TENM1, ARRB2, SIRAL2, DDX27, NCOA6, SLC26A10P, TRAF1,
STRN, PRRX1, ADORA3, S100A11, BATF2, SALL4, LRRC37A4P, UCA1, FOXN2, ZNF764, NBPF15, MTCL3, BCLAF3, EXOC3L1, FOXC1, AFF3, IL4R, WNK2, OGA, LOC283788, ZNF619, EDN3, TNRC6B, LOC390705, KLF3,
DTNB, SRGAP1, BLOC1S3, SCFD2, GRPEL1, SYN3, KDELR1, ITSN1, TEKT3, CNOT12, AGRN, MTF2, BTBD7, CIDEA, NID2, HECTD4, OR9Q2, MED1, LAMB1, NUMA1, RIN3, ITIH5, LINC02076, ATXN2, MXD1,
DSP, MYO18A, SFMBT2, ARNT2, SNTB2, STING1, DDX10, PTMA, LINC01098, LAMC1, NAT10, ZNF14, TCEAL4, PHC1, ZNF205, CD248, GDF15, TMEM161A, DAPP1, ATP6V0A4, RP9, FOXF2, OAS2, ARMS2, SLC36A3,
IFITM1, VPS37D, SLC17A7, AKAP8L, ELOA, ANKRD33B, ZG16, ZNF347, LOC283701, MIER2, WDR91, TEP1, UBAP2L, SH3GL1, KPNA6, KIRREL2, CDC14B, TAF1C, SLC6A20, GOLGA2P5, CSAD, SYT6, LRRC39, EFNA1, NCOR1,
HELB, PARD6G-AS1, SREBF2, DCTN1, CDKL5, IRF2BP1, KIR3DL3, CETP, HIP1R, DCAF7, INE1, EIF4A1P6, GRK2, MIA2, NANOG, RLIM, TBX19, BRSK2, APOL3, SIPA1, N4BP2, SLC26A2, FABP12, IER2, FER1L6-AS2,
PCYOX1L, ULK1, EPB41L2, EDF1, CYP3A5, EFR3B, TMPRSS2, AVPR1A, KRTAP4-8, DTX1, P2RY13, TFEC, DOCK6, SETBP1, DRC5, SLC52A3, MYO5C, PUM2, GNB4, RPS26P11, KLF11, RABGAP1, RPL9, SUSD6, AKR7A2P1,
TNFSF13B, MBD5, RFX7, IFITM2, DND1P2, RNF216P1, GGA1, URB1, VAPB, TTC17, GIMAP7, TRIM42, JPH1, LOC344593, FRYL, COL11A2, WWC1, PPFIA1, SRGAP2, MLXIP, NRIP2, ILDR1, CSNK2A1, SH2B2, ZZEF1,
CGNL1, UTP3, ZNF526, SYMPK, ZNF280B, EPAS1, GDI1, ITGA1, GPR4, LSMEM1, BASP1, OR52B4, FOXI1, RPL29, SYTL3, SCYL2, GAB3, DRAXIN, NFASC, PAGE1, ZEB1, PCDHGA2, LRRC8A, LARP4, BCORL1,
MTR, CHAF1A, NEK3, SOX11, ATP7B, PIP5K1C, AP1B1, CRIPAK, SPAG4, GSE1, SF3A1, CASTOR3P, TIAM1, MMP15, TAF4B, EIF3A, RPL13P5, PRECSIT, F2RL2, TMSB10, C6orf47, PDE4D, FAM3D, PUS1, SLED1,
PMS2P10, SLA, SLC7A5, LINC01000, MN1, ARHGAP39, NR2F2-AS1, MAPK7, ADGRA2, CATSPER2, GPIHBP1, IL12B, C10orf62, PAX5, COL9A2, CCAR1, ANKRD24, CADM3, GDF3, PUS3, KPNA1, LYSMD1, ARHGAP45, PRELID3A, LOC643441,
RPL23AP32, TP53I11, CAVIN4, EQTN, MAK16, RANBP3, CD27, SLC45A4, MYH4, PHF8, FBXL18, INTS4P2, FLJ42627, PLEKHM3, HP1BP3, RPS6KL1, CLEC14A, MICAL1, TGM7, FUT6, ADAP2, APPL1, ANP32A, UBXN6, CAMTA2,
GAB2, PRY2, VAMP5, PPP1R10, SHANK1, LIPH, IKZF4, KDM3B, TNFRSF14, GIMAP6, SLC25A44, LCE5A, XAGE3, SNRPD2, USP29, RAB11FIP2, TARDBP, OSBP, P2RY6, ZBTB43, GRIA1, HBA2, NOC4L, ZNF264, RBM19,
MIR124-1HG, GNGT1, AKR1D1, UTP14A, SMAD9, RPL29P2, STK40, SPON2, SUN5, FRG2C, RERE, KIAA2013, IQUB, CIC, DTX3, RBM15B, ANK1, HNRNPA0, PRKCI, RBMS2, HBG2, ADGRL3, PZP, TGM5, LAPTM5,
IGFBP7, CD180, RPS23, SKIC3, PPP1R1B, SLC15A3, SAA2, PSMD2, KRABD2, ADAM12, LOC730268, MAP4K4, TMEM204, ANKS6, ELAC2, ZFP91, FAM25C, TPO, CNTROB, SEPTIN7P2, IK, RBM25, FAM120A, TLR10, NOLC1,
CD86, HAVCR2, CD209, ZBTB35, ZNF319, C2CD4B, VEGFC, BTNL8, SLC10A1, TRMT13, LOC284441, FOXL2, HBA1, BICRAL, TMEM88, ZDHHC13, C1orf220, RAX2, GOLGA6L9, SOX12, IL16, GPR20, UNKL, LCP2, TOR4A,
PI4KAP2, KRT83, PCDH1, APLNR, SYT2, TAF15, SHLD2, MLLT3, NCOA3, ZNF512, RPS29, FLJ11292, MGP, EML3, FLT4, RUFY4, LOC493754, UBTFL1, CEP97, RPL34, FLJ43681, USP10, CACNA1I, ZNRF2P1, OAS1,
RPL24, FAM177B, MGRN1, CAP2, LOC171391, TMEM109, ATG2B, LOC401242, EIF5B, KCNQ1, BCL2L11, GOLGA2P7, UBALD1, GANAB, SEC16A, SYT8, FOXS1, SORCS1, ADGRF4, PLN, STX6, ARG1, RSRC2, ALKBH8, PRKCH,
LARGE2, DOT1L, TXNDC2, CCDC137, EPHA3, HAS3, KIZ, RPL27A, TTTY7, ZFHX2, RNF10, BSN, NOBOX, MCTS1, VSIG1, SIGLEC14, IGF1R, CALML6, COLGALT1, MRTFA, FADS1, KIF5B, USP31, PCDHB5, SRPX2,
RPS27A, ZFYVE28, ANKRD20A9P, NCKAP5, PSMA8, COQ9, TSTD2, RGS5, SOX10, JMY, ADGRL4, IGF2BP2, LBP, CFAP47

Low expression (301):
MTFMT, URB1-DT, PFN2, ETFRF1, NAA20, TEX30, RNF14, ARMC10P1, NDUFB6, ARMC10, TMEM116, HNRNPA1L2, DNAJC19, ZNF75D, DR1, CEPT1, SUMO3, SLC30A5, TCTN3, SMIM19, PSMG1, ZNG1F, STEAP2, TMEM41A, SCAMP1-AS1,
EMC3, TMEM14B, OSTCP2, DPCD, LINC00339, ATP23, AMACR, TMEM126B, FARS2, SPATA7, CNIH1, UBA3, HIGD1A, PIGY, ARV1, SCO1, LAMP2, DNAJB4, MAPK10, SHQ1, SKIC8, ATP5F1C, ZRANB3, MKKS, MLF1,
PALB2, GON7, WDR48, GK, C8orf48, DPY30, MIPEP, BNIP1, RAB18, EMC7, RAB5IF, OSTC, RPRD1A, LTO1, ELP6, TASP1, COMMD10, PSMC2, MORN2, COPS8, GGH, ANKRD42, GTF2H3, SETD4, PEX11A,
GNG10, NIF3L1, NCK1, BBS7, MRPL17, UBXN8, TMED7, GET1, MPHOSPH6, CFAP144P1, TRMT61B, TMEM42, GIN1, CREBL2, CAB39, KRT10-AS1, SFT2D1, CLN5, BRMS1L, SACM1L, PSPH, TARS1, LOC389705, NDUFB3, TXNDC9,
TPD52L2, GMFB, ABCA11P, SCCPDH, TMEM161B, ACYP1, MAEL, TTC33, MTHFS, RPAP3, DNAAF11, CTSLP6, UFM1, STOML2, MED31, ZNF136, COA6, DCLRE1A, PPIE, CAPZA1, TMEM67, ABHD12, COMMD8, TM2D2, MORF4L1,
HSPE1P7, RNFT1, PCMTD1, AUH, TMEM165, CHCHD4, MPC1, SPTLC1, ZNG1A, ALG5, NDUFB5, TMEM70, NUP42, RNF7, MOB4, TMEM106C, RLIG1, ANAPC1P1, ZFAND6, GOLGA7, SERAC1, ATG3, SPATA17, ZNG1E, MGAT2,
NDUFV2, LDAH, SNX8, COX11, HDDC2, COA5, RWDD2A, VPS25, TMEM170A, LETM2, NFU1, DTWD2, MORF4, KCNA5, VMP1, PPP1CB, COQ5, PCCB, GSTM1, C18orf32, DCTN5, BORCS7, DNAAF5, GTPBP10, SCP2,
IDH3A, ADK, SEC62, FAM149B1, PDCD10, RCHY1, KDM4D, MRPL22, LANCL2, NSDHL, RABGGTB, THAP7-AS1, TRAPPC12, NGLY1, UROD, TM7SF3, UQCR11, TCTN1, AP4S1, STARD3NL, AIRIM, MFSD8, SLC35G2, LAMTOR5, SNX6,
POLR1C, MRPS22, SDHD, SLC27A3, POLR3F, COXFA4, TRAPPC3, NDN, POC5, PARP8, TMEM50B, ZMAT3, COPS2, ERAP1, ANKRD20A5P, PLA2G12A, SHLD1, CBY1, COPS4, HDX, PDE12, CHMP2B, SNN, PABPC5, EEF1E1,
TRAM1L1, PTGES3, PHB1, GLRX3, VKORC1L1, NUDT2, C1orf53, ZNF277, CHURC1, ACYP2, MRPS23, TNIP2, OGFOD2, PRKRA, PPP2CB, RBM7, PRKAG1, TMEM134, CBR1, NUDT10, SYT15, LSM1, CRLS1, OSTCP1, PRORSD1P,
ADSL, UBAC2, SNX3, HSPA8, PDCD4, TTC5, ZDHHC6, NSMCE2, LSM6, PIGP, YEATS4, CDIPT, TRAPPC6B, PSMC6, IFT43, TMEM17, C8orf44, IFNGR1, CREM, DRC8, YAE1, PLPP7, SNHG10, KLHDC8B, ATG5,
TPST1, INO80C, CPOX, GLO1, PRORP, BMAL2, SPA17, EAF2, LOC100289060, RLN1, PGAM1P8, YARS2, SARAF, MTHFD2, MRPS30, ABHD10, DRG1, RPGRIP1L, SLC25A17, CHIC1, YIF1A, RRP36, ATP5MC3, LTAP1, IPO11,
SEC22A

Gene set: IZ in posterosuperior (dorsal) parietal cortex
